Set: Decreased Vestibular Hair Cell Number MP:0004328
Species: Mus musculus
Database: Enrichr library MGI Mammalian Phenotype Level 4 2024
Set type: genes associated with a phenotype
Resource: http://www.informatics.jax.org/

Genes (9):
Ap1g1, Atf2, Eya1, Hmx2, Hmx3, Myo6, Pou4f3, Slc26a4, Srrm4
